Mitochondrial Translation Termination
Homo sapiens, Enrichr library Reactome Pathways 2024

Set type: genes taking part in a curated pathway
Resource: https://reactome.org/download-data

Genes (91):
MRPL54 MRPL42 MRPS18C MRPL24 MRPS11 MRPL17 ERAL1 MRPL51 MRPL53 MRPL2 MRPL35 MRPS24 RPS12 MRPL16 MRPL22 MRPS33 MRPS14 MRPL4 MRPL10 MRPL32 MRPL21 MRPS2 MRPL55 MRPL33 MRPL18
MRPS7 MRPL41 MRPS34 MRPS31 MRPL19 MRPS6 MRPL30 MRPS5 KGD4 MRPS17 MTRF1L MRPS16 MRPL1 MRPL9 MT-TV MRPL43 MRPL13 MRPS9 MRPS26 MT-RNR1 MRPS30 MRRF MRPS18B MRPS15 MRPS27
MRPL57 MT-RNR2 MRPL34 AURKAIP1 MRPL52 MRPL50 GADD45GIP1 MRPL39 MRPL20 MRPL14 MRPS10 MRPL38 MRPL27 MRPL45 MRPL46 MRPS23 MRPL48 MRPL23 MRPL37 PTCD3 MRPL11 MRPL49 MRPS35 MRPL40 CHCHD1
MRPL15 MRPS28 MRPL36 MRPL58 MRPL3 MRPL47 MRPL12 MRPL44 MRPS25 DAP3 MRPS18A MRPS21 OXA1L GFM2 MRPL28 MRPS22
